Set: anatomical structure
Species: Danio rerio
Database: FishEnrichr library Anatomy GeneRIF Predicted zscore
Set type: genes predicted for the term from their co-expression with genes already linked to it

Genes (44):
amotl2a, angptl2b, boc, cav1, cdh2, cdon, cemip2, col4a5, col4a6, crabp2a, dld, dlx3b, dusp6, epha4a, fbn3, fgfr2, foxc1a, foxc1b, frem1b, fzd2, gli1, gli2a, gli2b, gpc4, hmcn2,
lama5, lamb1a, mdka, meis1b, myh10, net1, notch3, pdgfra, ptch2, sec31a, selenon, smo, sox9a, sulf1, tfap2a, wls, wnt5b, yap1, znf503
